LCE2A (Homo sapiens): relations recorded in curated interaction databases

LCE2A interacts with ADAMTSL4 (IntAct/BioGRID) [PMID 32296183]; CREB5 (IntAct/BioGRID) [PMID 32296183]; CTSD (IntAct) [PMID 32814053]; CYSRT1 (IntAct/BioGRID) [PMID 32296183]; DMWD (IntAct) [PMID 32814053]; ECM1 (IntAct/BioGRID) [PMID 32296183]; GPR37 (IntAct) [PMID 32814053]; GRN (IntAct) [PMID 32814053]; GUCD1 (IntAct/BioGRID) [PMID 32296183]; HOXA1 (IntAct/BioGRID) [PMID 32296183]; KRTAP1-3 (IntAct/BioGRID) [PMID 32296183]; KRTAP10-1 (BioGRID) [PMID 32296183]; KRTAP10-3 (BioGRID) [PMID 25416956]; KRTAP10-5 (IntAct/BioGRID) [PMID 25416956, 32296183]; KRTAP10-7 (IntAct/BioGRID) [PMID 25416956]; KRTAP10-8 (IntAct/BioGRID) [PMID 25416956, 32296183]; KRTAP10-9 (IntAct/BioGRID) [PMID 25416956, 32296183]; KRTAP11-1 (IntAct/BioGRID) [PMID 32296183]; KRTAP12-1 (IntAct/BioGRID) [PMID 32296183]; KRTAP12-2 (IntAct/BioGRID) [PMID 32296183]; KRTAP12-3 (IntAct/BioGRID) [PMID 32296183]; KRTAP12-4 (IntAct/BioGRID) [PMID 32296183]; KRTAP2-3 (BioGRID) [PMID 32296183]; KRTAP2-4 (IntAct/BioGRID) [PMID 32296183]; KRTAP21-2 (IntAct/BioGRID) [PMID 32296183].
LCE2A interacts with KRTAP3-2 (IntAct/BioGRID) [PMID 25416956]; KRTAP4-12 (IntAct/BioGRID) [PMID 32296183]; KRTAP4-2 (IntAct/BioGRID) [PMID 25416956, 32296183]; KRTAP4-4 (IntAct/BioGRID) [PMID 32296183]; KRTAP4-5 (IntAct/BioGRID) [PMID 32296183]; KRTAP5-6 (IntAct/BioGRID) [PMID 32296183]; KRTAP5-9 (IntAct/BioGRID) [PMID 25416956, 32296183]; KRTAP6-3 (BioGRID) [PMID 32296183]; KRTAP9-2 (IntAct/BioGRID) [PMID 25416956, 32296183]; KRTAP9-3 (IntAct/BioGRID) [PMID 32296183]; KRTAP9-8 (IntAct/BioGRID) [PMID 32296183]; LCE1A (IntAct/BioGRID) [PMID 32296183]; LCE1B (IntAct/BioGRID) [PMID 32296183]; LCE1C (IntAct/BioGRID) [PMID 32296183]; LCE1D (IntAct/BioGRID) [PMID 32296183]; LCE2B (IntAct/BioGRID) [PMID 32296183]; LCE2C (IntAct/BioGRID) [PMID 32296183]; LCE3A (IntAct/BioGRID) [PMID 32296183]; MEOX2 (IntAct/BioGRID) [PMID 25416956, 32296183]; OTX1 (IntAct/BioGRID) [PMID 25416956]; PLA2G10 (IntAct/BioGRID) [PMID 32296183]; RGS17 (IntAct/BioGRID) [PMID 25416956]; RGS20 (IntAct/BioGRID) [PMID 25416956]; SPRED1 (IntAct) [PMID 32814053]; SPRY1 (IntAct/BioGRID) [PMID 32296183].
LCE2A interacts with SUMO1P1 (IntAct/BioGRID) [PMID 25416956]; TRIM42 (IntAct/BioGRID) [PMID 32296183]; VASN (IntAct/BioGRID) [PMID 32296183]; WFS1 (IntAct) [PMID 32814053].